Disease: arrhythmogenic right ventricular dysplasia 5
Species: Saccharomyces cerevisiae S288C
Database: Alliance of Genome Resources disease annotations
Description: An arrhythmogenic right ventricular dysplasia that has material basis in heterozygous mutation in the TMEM43 gene on chromosome 3p25.
Identifier: DOID:0110074
Synonyms: arrhythmogenic right ventricular cardiomyopathy 5; ARRHYTHMOGENIC RIGHT VENTRICULAR CARDIOMYOPATHY, TYPE 5; arrhythmogenic right ventricular dysplasia, type 5; ARVC5; ARVD5; familial arrhythmogenic right ventricular dysplasia 5
Parent terms: is a arrhythmogenic right ventricular cardiomyopathy; is a autosomal dominant disease
Evidence codes: IEA electronic annotation

Associated genes (2):
- RPS0B (40S ribosomal protein uS2 RPS0B): implicated via orthology, IEA based on Rpsa (Mmu)
- RPS0A (40S ribosomal protein uS2 RPS0A): implicated via orthology, IEA based on Rpsa (Mmu)
